Transcription factor: MTF1 (metal regulatory transcription factor 1)
Species: Homo sapiens
Database: ChEA3 tissue library, liver
Content: genes co-expressed with the factor in samples of this tissue

Co-expressed genes (299):
AMPD3, CSGALNACT2, WDR47, RNF111, RNF19B, ZNF106, PPP1R18, ADAM17, MAP7D1, CAMSAP1, SSH1, DENND5A, POLR3D, PHF21A, SMG6, KIRREL1, DNAH10, SNAI1, SH3PXD2B, NOTCH2, SLC9A5, CLMP, XYLT1, SYN2, CBL,
ABL1, TGFB1, RFLNB, PLAUR, CCNK, ICAM5, KDM1B, MMP2, PTPN1, SPRY3, TNFAIP3, UBN1, ITPRIP, GNA12, ELF4, SMCR8, C22orf23, RECQL, SIX4, MEIS3, TNFAIP6, WASF2, MED26, MICAL2, SAMD8,
GFPT2, SH2B2, POLR2A, MECP2, ZYX, MAFG, IGFBP5, PLEKHM2, TRIO, TP53TG5, PHF20, DNAJC18, ATXN1L, P4HA3, PCYT1A, RHOQ, RLF, KLF7, NAV1, GPR84, ETV3, UBXN7, DENND3, ANKRD52, DNAAF9,
CACNB1, KCTD10, LDLRAD3, E2F3, METRNL, COL6A3, TRAF3, HRH1, UBE3C, SBNO1, RUNX1, BTBD7, SOCS7, PPP1R3D, CCDC93, SLFN5, TWIST1, QRFP, EHD1, MXD1, NTNG2, RRAGC, PANX1, RNF24, ADAM12,
CSDE1, TRRAP, PGM2L1, DDIT4, AP3B1, GPR107, OLIG1, BAG3, TNC, KLHL18, AREL1, PPP4R1L, STC2, RAB23, YEATS2, SLC9A1, SPEN, TP53BP1, SPRED3, YBX3, ZNF317, CDH13, PTPRE, FBXO32, CBX6,
SUSD6, BRPF1, RETN, IL1A, NSF, TREM1, FMNL3, PCNX1, HMGXB3, KLHL21, CASC3, WDR41, FOXJ2, MMP14, MAP4, SMG8, NDST2, POPDC1, C2CD2, NSD1, EIF4G2, GTF3C4, RIPK2, FHOD1, FOXK1,
TNFAIP8, TGFBI, CACNB3, BRWD3, ZNF609, MEX3B, GPR173, PRPF8, AC090094.1, FBXL14, NIBAN2, RNF20, C10orf55, XPO6, PRDM4, MYO9B, ZMIZ1, TANC2, OSMR, MS4A3, BICD2, ECPAS, NCOR2, ABR, STK38L,
HOXC6, RANBP9, RTL6, ACTN1, PRDM8, ZBED4, KCNK2, SIX1, TMEM121B, GTPBP1, PRKD3, SLC6A6, TLE3, SYNJ1, MMP19, MRC2, DLG5, RELT, MAP1S, DYNC1H1, LIMK1, AC063976.7, NLRP3, VPS53, SGTB,
RNMT, PRRX1, AOC2, ARHGEF19, UBE4B, RGP1, FAM168B, CEMIP, ZBTB2, IER3, CYBRD1, ZFC3H1, SF3A1, ELL, AL034550.1, RP11-229P13.27, HECA, DOK3, LUZP1, DDX24, SLC71A2, EIF4G1, COL6A2, VASP, ZFP64,
BAZ2A, LIMS4, PLEKHM1, STK35, YKT6, PI15, MKRN2, HK2, DHX40, MOB3A, AC006987.6, ERC1, ZNF25, SLC41A1, POLR3A, PALLD, RP1-290F12.3, AZIN1, SHISAL1, PGLYRP1, SLC35E1, TMTC1, LTBP1, PKNOX1, BCL2L2,
JCAD, SYT11, GSK3B, BAG5, EGR4, GAB2, TMEM184B, MAML1, NOM1, MINAR1, TMEM87A, PFKFB3, SLC43A2, MPO, SPTY2D1, APAF1, LRP12, IRAK3, CD44, TEP1, OSCAR, ATP8B2, LCA5, SH2B3, PMAIP1,
CCN4, KLF17, FBXO30, TRAF3IP2, COPS2, HCFC1, RGL4, AP5B1, ZNF142, G3BP2, ZEB1, RP1-229K20.5, PAPPA, NCOA3, HIF1AN, ADAMTS14, DPF2, CDC73, COL6A1, ZSWIM4, DEFA3, CSNK1E, KDM3A, ZFP69B
